Gene set: RUNX1 22897851 ChIP-Seq JUKARTE6-1 Human
Species: Homo sapiens
Database: Enrichr library ChEA 2022
Study: PMID:22897851
Set type: target genes near binding peaks of a transcription factor in ChIP experiments
Resource: https://maayanlab.cloud/chea3/

Genes (1594):
AAK1, ABAT, ABCC1, ABCD4, ABCF1, ABLIM1, ACAD10, ACER2, ACRV1, ACSL1, ACTA2, ACTG2, ACTR2, ACTR3C, ACTRT2, ADAM17, ADAMTS12, ADAMTSL3, ADCK2, ADD3, AFF3, AGPAT3, AGPS, AGTRAP, AHCTF1,
AIDA, AIM2, AKR7L, ALAS1, ALDH2, ALDH4A1, ALOX12B, AMMECR1L, AMZ1, ANAPC1, ANAPC5, ANKDD1A, ANKH, ANKRD1, ANKRD12, ANKRD13B, ANKRD18A, ANKRD35, ANKRD36, ANKRD37, ANKRD44, ANKRD6, ANO1, ANO8, ANO9,
ANXA7, AP1M1, APBA3, APOBEC3A, APOL6, AQP3, AQP7, ARF6, ARFGAP1, ARGFX, ARHGAP26, ARHGAP27, ARHGAP8, ARHGEF3, ARHGEF38, ARID1A, ARL11, ARL17A, ARL9, ARMC7, ARNT, ARRDC3, ART4, ARV1, ASAP3,
ASNS, ASPRV1, ASTL, ASXL2, ATG16L2, ATG7, ATL3, ATOH8, ATP6V0A1, ATP8A2, ATP8B2, ATR, ATRIP, ATRX, ATXN1, AVPI1, B3GNT4, B4GALT1, BAG1, BARHL1, BARX1, BBS4, BCAN, BCKDHB, BCL2L1,
BCL2L14, BCL3, BIRC7, BMP7, BNC1, BRD4, BRIP1, BRPF1, BRS3, BSDC1, BTBD6, BTN2A1, BTRC, C1QTNF3, C1S, CA4, CA5A, CA5B, CACNA2D4, CACNG1, CALCB, CALM1, CALM3, CALML4, CALY,
CANT1, CAPG, CAPRIN1, CAPS, CAPSL, CARD11, CARD14, CARD9, CARHSP1, CARM1, CASP14, CATSPER2, CATSPER3, CBL, CBR3, CBX2, CCDC117, CCDC12, CCDC120, CCDC124, CCDC60, CCDC61, CCDC62, CCDC88A, CCIN,
CCL15, CCL16, CCL26, CCL4L1, CCM2, CCNG1, CCR4, CCR8, CCR9, CCRL2, CD14, CD177, CD1D, CD2, CD40LG, CD44, CD5, CD58, CD84, CD9, CDC27, CDC42BPG, CDC42EP4, CDC42SE2, CDCA7L,
CDH16, CDH4, CDH5, CDK13, CDK5R2, CDKN2C, CDYL, CEACAM18, CEBPG, CELF6, CEP164, CEP192, CEP97, CERKL, CES1, CFHR2, CFHR4, CH25H, CHD9, CHEK2, CHGB, CHID1, CHMP4B, CHN2, CHRD,
CHRNA6, CHST3, CHST5, CHURC1, CIDEC, CIITA, CISH, CKLF, CLCF1, CLCN7, CLCNKA, CLDN1, CLDN6, CLDN9, CLEC18A, CLEC5A, CLEC7A, CLINT1, CLN6, CLN8, CLPX, CLVS1, CMIP, CMPK1, CNGB3,
CNN2, CNNM2, CNOT3, CNOT4, CNOT6, CNRIP1, CNTN2, CNTNAP4, COBLL1, COG1, COG2, COG6, COL16A1, COL22A1, COL4A3, COMMD9, COPS8, CORO2A, CORO7, COX5A, CPA6, CPEB4, CPNE5, CPNE9, CPO,
CPT1A, CRB2, CRCP, CREB3, CREB3L1, CREBL2, CREG2, CRHR1, CRHR2, CRLF2, CRTC2, CRY1, CSF2, CSGALNACT2, CSH1, CSH2, CSK, CST2, CST6, CTTN, CUL1, CUX1, CX3CR1, CXCL17, CXCR2,
CXCR6, CXXC5, CYB5R1, CYFIP2, CYP1A1, CYP20A1, CYP4X1, CYP51A1, DAPK1, DBNDD2, DCAF7, DCAF8, DCK, DCST2, DCTN1, DCTN4, DCTPP1, DDC, DDIT4L, DDR1, DDX50, DEFA6, DEFB119, DEFB132, DEFB134,
DENND1A, DENND5A, DFFA, DGCR2, DGKZ, DHX16, DHX33, DHX58, DLGAP2, DLL4, DLX2, DMBT1, DNAJB13, DNAJB6, DNAJC5B, DNAL1, DNASE1, DNMT1, DNTT, DNTTIP2, DOK2, DPF2, DPH1, DPH5, DPM2,
DPYSL3, DRC12, DRC2, DSCAML1, DSG3, DTL, DTYMK, DUSP1, DUSP11, DUSP14, DUSP22, DUSP23, DUSP5, DUSP9, DUT, DVL1, DYNC1I1, DYRK1A, DYRK2, EAF1, EBF1, ECD, ECHDC3, ECHS1, ECSCR,
ECT2L, EDEM1, EEF1A2, EEF2K, EFHC1, EFNA3, EGLN2, EGR3, EHF, EHHADH, EIF3B, EIF3D, EIF4A3, EIF4E, EIF4G2, EIF5A2, EML5, EMX1, EN2, ENOPH1, ENPP4, ENSA, ENTPD3, EPAS1, EPB41L5,
EPHX3, EPN2, EPS15L1, EPX, ERAP1, ERAS, ERBB3, ERBB4, ERC1, ERI2, ERMP1, ESPL1, ESPNL, ESR2, ETHE1, ETV4, ETV6, EVI5, EXD1, EXOC3, EXOG, EXTL2, EYA3, EZH2, F12,
FAAH, FABP5, FADD, FADS3, FADS6, FAF2, FAM114A2, FAM133B, FAM163B, FAM181B, FAM186B, FAM20C, FAM32A, FAM3D, FAM50B, FAM53B, FAM76A, FAM9C, FBLN2, FBXL14, FBXO2, FBXO22, FBXO32, FBXO34, FBXO6,
FBXW11, FBXW2, FCGR2C, FCGR3B, FCRL6, FDPS, FDX1, FEM1B, FGA, FGD2, FGL2, FKBP1A, FLNA, FLNB, FMNL1, FMO2, FNDC3B, FNDC5, FOSB, FOXD2, FOXH1, FOXN3, FOXP4, FOXS1, FRAS1,
FRG2, FUCA1, FUT1, FUZ, FXYD2, FYCO1, FZD10, FZD2, FZD3, G0S2, GABPA, GABRB3, GADD45GIP1, GAL, GAL3ST3, GALK1, GALNT6, GAPDH, GAS2L3, GATAD1, GBP1, GBP3, GBP5, GCOM1, GDF15,
GET4, GFI1B, GFM1, GGT1, GIMAP2, GIMAP4, GIMAP6, GIPR, GJB6, GJC3, GLIPR1L2, GLIPR2, GLIS1, GLRA3, GLT6D1, GLUD1, GML, GMPR, GNAT2, GNL1, GNPDA1, GNPNAT1, GOLGA7B, GORASP2, GP6,
GPATCH4, GPD1L, GPI, GPNMB, GPR132, GPR148, GPR155, GPR157, GPR162, GPR27, GPR61, GPSM2, GPX2, GPX5, GRB2, GRIN2C, GRIP1, GRIP2, GSDMA, GSG1L, GSS, GTF2B, GTF2H4, GTF3C4, GUCA1A,
GUK1, GZMA, HARBI1, HCN2, HCRTR1, HDAC6, HDC, HEATR5A, HELT, HERPUD2, HEXB, HHAT, HHEX, HIF3A, HIGD1C, HIVEP1, HKDC1, HLA-DMA, HLA-DPB1, HLA-G, HMBS, HMGA1, HMX2, HNRNPH1, HOMEZ,
HORMAD2, HOXC13, HOXD1, HOXD9, HPDL, HPGD, HPSE, HS3ST6, HSD3B7, HSF5, HSPA12A, HSPA9, HTN3, HTR5A, HTRA3, ICAM2, IDI1, IER5L, IFFO1, IFFO2, IFI30, IFI35, IFIT3, IFITM3, IFNAR1,
IFNB1, IFNGR1, IFT172, IFT38, IFT70A, IFT88, IGF2BP1, IGF2R, IGLON5, IL12B, IL17RA, IL17RB, IL1R1, IL23R, IL4R, IL6R, IL7R, ING2, ING4, INPP4A, INSL6, INSM1, IQCF2, IQUB, IRAK2,
IRF1, IRF4, IRF6, IRF7, IRF8, IRGC, ISOC2, ITGA9, ITGAX, ITGB2, ITIH1, ITPK1, ITPR1, ITPRIPL1, IVD, JAK1, JOSD2, JPH3, KANK2, KATNAL1, KAZALD1, KBTBD11, KBTBD3, KCNA2, KCNC3,
KCNG1, KCNH2, KCNH3, KCNJ11, KCNJ13, KCNJ4, KCNJ6, KCNK1, KCNK15, KCNK5, KCNN3, KCNQ4, KCTD19, KCTD4, KDM2B, KDM5B, KHDRBS1, KIAA0319, KIAA1549, KIAA1586, KIF26B, KIF5C, KIFC3, KLF11, KLF12,
KLF17, KLF6, KLHDC10, KLHL29, KLHL36, KLHL38, KLK5, KLRB1, KLRC1, KPNA3, KPNA6, KREMEN2, KRIT1, KRT2, KRT25, KRT36, KRT72, KRT74, KRTAP10-12, KRTAP11-1, KRTAP23-1, KRTAP24-1, KRTAP5-5, KRTAP5-6, KRTAP6-2,
KRTAP6-3, KRTCAP3, L1TD1, L2HGDH, LAIR2, LAMC1, LAX1, LCE2C, LCE3C, LCE4A, LCT, LDB1, LDLRAD3, LDLRAP1, LECT2, LEFTY2, LENG1, LENG8, LETM1, LGALS14, LGALS3BP, LGR4, LGR6, LHX3, LILRA6,
LILRB1, LILRB4, LILRB5, LIMS1, LIMS3, LIN28A, LIN7A, LINGO4, LIPC, LIX1L, LMNB1, LMOD1, LMX1A, LNPEP, LONRF2, LOXL2, LPCAT1, LPIN1, LRFN4, LRIG2, LRP11, LRP12, LRRC36, LRRC55, LRRC69,
LRRC8A, LRRFIP2, LRSAM1, LTBP2, LZTFL1, MAD1L1, MAEA, MAGEH1, MAGIX, MAGOH, MAGOHB, MAK, MAML3, MAMLD1, MAN1A1, MAN1C1, MAN2A1, MAN2A2, MANEAL, MAP1S, MAP2K5, MAP3K14, MAP3K2, MAP3K5, MAP3K7,
MAP4K2, MAP7D1, MAPK8IP3, MARK4, MARVELD2, MAS1, MAST2, MATN3, MBOAT1, MBOAT4, MBTPS1, MCM10, MCM2, MCM3, MDM4, MED13, MED17, MED18, MED30, MED7, MEF2D, MEI1, MFAP3L, MFF, MFHAS1,
MGMT, MGRN1, MIB1, MICALL2, MIXL1, MKNK2, MKRN1, MLF1, MLH3, MLLT3, MLN, MLNR, MMADHC, MMP11, MMP20, MMP24, MMP27, MMP3, MND1, MNDA, MNX1, MORN3, MPP4, MRGPRX2, MRPL17,
MRPL42, MRPL46, MRPS2, MRPS25, MRPS26, MRPS33, MS4A10, MSGN1, MSH2, MSI2, MST1, MST1R, MTA1, MTA2, MTHFSD, MTIF2, MTMR6, MTSS1, MUC1, MUC16, MUCL1, MX2, MXD4, MXI1, MXRA8,
MYBPHL, MYH6, MYL12A, MYLK, MYO1F, MYO1G, MYO1H, MYO7A, MYO7B, MYOF, MYOZ1, MYPN, MYSM1, N4BP2, NAA15, NAA40, NAB1, NAE1, NAIF1, NBPF6, NCAPD2, NCAPH, NCF2, NDRG1, NDRG3,
NDUFA12, NDUFB9, NDUFS8, NDUFV3, NECAB2, NES, NET1, NEUROG3, NF2, NFATC2, NFE2L3, NFIB, NFKBIB, NFRKB, NFX1, NGB, NGF, NHSL2, NIF3L1, NIPAL3, NKAIN1, NKD2, NKPD1, NKTR, NLRC5,
NMS, NNMT, NOC2L, NODAL, NOP16, NOVA2, NPEPL1, NPPA, NPR2, NPTX1, NQO1, NRF1, NRN1L, NRXN2, NSF, NT5C2, NT5DC3, NTF3, NUDCD1, NUDT16L1, NUDT17, NUP153, OBSCN, OCIAD1, ODC1,
ODF2, OGFRL1, OGG1, OGT, OLFM1, OLFML2B, OR10G2, OR10H3, OR10H4, OR1F1, OR1L3, OR2Y1, OR4A5, OR4D10, OR4D6, OR4D9, OR4K13, OR52K1, OR6C3, OR8B4, OR8B8, OSBPL3, OSBPL5, OSTC, OTOP3,
OTUB2, OVCA2, OVCH1, OXNAD1, P2RX1, P2RX5, PABPC1, PACS1, PAIP1, PAK2, PANX1, PAQR7, PAQR9, PARP8, PATE4, PBK, PBRM1, PCBP4, PCCA, PCK1, PCSK9, PDE4A, PDXP, PEA15, PEF1,
PES1, PEX11B, PGA3, PGLYRP3, PHACTR4, PHF1, PHF11, PHF21B, PHLDB1, PHTF1, PHYH, PHYHD1, PI4KA, PIAS1, PIH1D2, PIK3AP1, PIK3CD, PIK3R1, PIK3R2, PIK3R4, PIK3R6, PIM1, PIP4K2A, PIP5K1C, PITX1,
PIWIL1, PKD1L2, PKD2L1, PKNOX1, PKP3, PLA1A, PLAC8, PLCD1, PLCD4, PLD4, PLD5, PLEKHA2, PLEKHA5, PLEKHG5, PLEKHO2, PLP1, PLSCR3, PNLIPRP2, PNMA2, PODXL, POLB, POLD4, POLR1B, POMP, POP5,
PPA1, PPFIA1, PPIA, PPIAL4G, PPIB, PPM1L, PPP1R10, PPP1R16A, PPP1R2, PPT1, PRAMEF14, PRAMEF19, PRC1, PRCD, PRDM13, PRDX2, PRDX6, PRELP, PREX2, PRKCQ, PRMT6, PROC, PROK2, PROP1, PRPF3,
PRPF38B, PRPF8, PRPS1, PRPSAP2, PRR4, PRR5L, PRSS22, PRSS3, PRSS53, PRTFDC1, PSG1, PSG11, PSG5, PSIP1, PSMB6, PSMC1, PSMD11, PTAR1, PTGER2, PTGS1, PTPRG, PTPRN, PTTG1IP, PVR, PWP2,
PWWP2B, PXDN, PXK, QRFPR, QSOX2, R3HCC1, R3HDM1, RAB11B, RAB11FIP3, RAB11FIP4, RAB24, RAB27A, RAB31, RAB4A, RAB7A, RABEP2, RAC2, RAE1, RAET1L, RAI1, RALGAPA1, RALGDS, RAMP1, RAN, RASD2,
RASGRP1, RASSF10, RB1CC1, RBM17, RBM45, RBX1, RCCD1, RCN1, RCOR1, RCSD1, REEP5, RELA, REPS1, RESP18, REV1, REXO1, RFX7, RGMA, RGPD5, RGS11, RGS14, RHEB, RHOBTB3, RHOD, RHOT1,
RHOT2, RIMBP3, RIMBP3B, RIMS4, RINT1, RIOK1, RLF, RLN1, RLN2, RNASEH1, RNASEH2A, RNF114, RNF144B, RNF157, RNF17, RNF182, RNF19A, RNF2, RNF215, RNF216, RNF41, RNF7, ROM1, ROPN1L, RP1,
RPF1, RPL14, RPL15, RPL21, RPL24, RPL28, RPL30, RPL32, RPL38, RPL7L1, RPS15, RPS16, RPS3, RPS6, RRAD, RRAGD, RRAS2, RRP7A, RTN4IP1, RTN4R, RTP2, RTP3, RUMY1, RUMY2, RYBP,
S100A7, S100A8, S100A9, SACK1A, SACK1F, SAMD12, SARNP, SCARB2, SCGB1A1, SCGB1C1, SCGB1D4, SCML4, SCN4B, SCO1, SCOC, SCRG1, SCRN1, SCUBE1, SDC1, SDCBP2, SEMA5B, SENP8, SERINC5, SERPINA12, SERPINA3,
SERPINB6, SERPINC1, SERPINE3, SERTAD3, SETX, SF3A3, SFT2D1, SFTPB, SFXN1, SGPP1, SGPP2, SGSM2, SH3BP2, SH3BP4, SHC2, SHC4, SHISA4, SHISA5, SHKBP1, SHQ1, SHROOM2, SHROOM3, SIM1, SIPA1L1, SIRPD,
SIT1, SIX1, SIX6, SKI, SKP1, SLA, SLAMF1, SLC16A1, SLC17A7, SLC17A8, SLC18A2, SLC22A6, SLC23A2, SLC25A22, SLC25A28, SLC25A30, SLC29A1, SLC29A2, SLC29A4, SLC2A4, SLC2A9, SLC30A2, SLC30A7, SLC34A1, SLC35A1,
SLC35D2, SLC39A2, SLC4A2, SLC4A5, SLC6A2, SLC6A20, SLC6A7, SLC7A5, SLIT1, SLN, SMAD6, SMAD7, SMARCA2, SMARCC2, SMG1, SMTNL1, SMU1, SMYD4, SNAPC3, SNAPC4, SND1, SNRNP35, SNTB1, SNTG2, SNX16,
SNX27, SNX30, SNX31, SNX32, SNX4, SNX7, SOD1, SOX1, SOX9, SPATA24, SPATA7, SPATA9, SPATS2L, SPC24, SPDYE3, SPDYE4, SPG21, SPHK1, SPHK2, SPIN2B, SPINK2, SPN, SPO11, SPRED2, SPRR2A,
SPRR3, SPRY1, SPRY4, SPTLC1, SPTY2D1, SREBF1, SRGN, SSU72, ST3GAL1, ST3GAL2, ST3GAL3, ST3GAL6, ST6GALNAC6, ST8SIA2, ST8SIA6, STAMBP, STAMBPL1, STARD3, STAU1, STK11, STK17B, STK32C, STOML1, STT3B, STX12,
STX4, STXBP3, SULF2, SUMF2, SUMO1, SUSD4, SV2B, SWAP70, SYCP1, SYDE2, SYK, SYNJ2, SYNPO2L, SYNRG, SYT11, SYT12, SYT13, SYT14, SYT6, TACO1, TACR2, TAF1C, TAF8, TAOK2, TASP1,
TBC1D10B, TBC1D10C, TBC1D16, TBC1D19, TBC1D3B, TBC1D5, TBK1, TBPL2, TBX6, TBXAS1, TC2N, TCEA1, TCF7, TCP11, TCP11L2, TDRD1, TEAD1, TESK1, TEX15, TEX264, TFAP2A, TFB1M, TGFB3, TGFBR2, THAP1,
THAP4, THBS4, THOC1, THRAP3, THTPA, THUMPD1, THYN1, TIAL1, TIAM1, TICAM1, TIFA, TIMM13, TIMM50, TJAP1, TLCD2, TLR9, TMCC3, TMED6, TMEM100, TMEM109, TMEM143, TMEM14A, TMEM184A, TMEM200A, TMEM205,
TMEM207, TMEM212, TMEM216, TMEM232, TMEM39A, TMEM41A, TMEM44, TMEM59, TMEM62, TMEM88, TMEM9B, TMPRSS5, TMPRSS9, TMT1A, TMUB1, TMX1, TNFRSF10A, TNFRSF10D, TNFRSF18, TNFRSF19, TNFRSF1A, TNFRSF21, TNFRSF4, TNFRSF8, TNNI2,
TNP2, TNRC6A, TNRC6B, TOLLIP, TOM1L1, TP53INP1, TPCN2, TPRKB, TPX2, TRAF3, TRAIP, TRAP1, TRAPPC1, TRIB3, TRIM26, TRIM28, TRIM4, TRIM55, TRIM56, TRIM71, TRIOBP, TRIP10, TRIP13, TRIT1, TRMT11,
TRMT6, TRNAU1AP, TRPC1, TRPC4AP, TRPM5, TSHZ1, TSPAN16, TSPAN5, TSPYL6, TSR2, TTBK1, TTC17, TTK, TTPAL, TTYH2, TUBA4B, TUFT1, TWIST2, TYK2, TYRO3, TYROBP, TYSND1, TYW2, TYW3, UBAC2,
UBE2D2, UBE2D3, UBE2E2, UBE2E3, UBE2G1, UBE2H, UBE2R2, UBE2S, UBE2T, UBE3C, UBIAD1, UBLCP1, UBN2, UBR2, UBXN2B, UBXN4, UCK2, UEVLD, UGGT1, UGP2, UGT3A1, UHRF2, UNC119, USH1G, USP12,
USP37, USP54, UTP14A, VAMP1, VAMP2, VAPA, VAV3, VCAM1, VDAC3, VDR, VGLL1, VIL1, VIM, VPS26B, VPS39, VPS4A, VRK1, VSX2, VTI1B, VWA3A, VWA3B, VWCE, WASF1, WASF2, WBP2,
WDFY3, WDR18, WDR20, WDR31, WDR4, WDR62, WDR86, WEE1, WFDC11, WFIKKN1, WNT6, WSB1, WSCD2, WTAP, XIRP1, XKR6, XKR7, XKR8, XPO6, XPO7, XYLB, YIPF5, YJEFN3, YPEL3, YPEL5,
YTHDF1, YWHAB, YWHAQ, ZAN, ZBTB17, ZBTB22, ZBTB41, ZBTB5, ZBTB7A, ZBTB7B, ZBTB9, ZC3H12D, ZC3H3, ZC3H8, ZCCHC14, ZCCHC8, ZCWPW1, ZDHHC11, ZFP41, ZFPM1, ZKSCAN4, ZMIZ2, ZMYM6, ZMYND12, ZNF212,
ZNF213, ZNF222, ZNF225, ZNF236, ZNF239, ZNF280D, ZNF311, ZNF335, ZNF385A, ZNF428, ZNF445, ZNF45, ZNF480, ZNF517, ZNF525, ZNF546, ZNF554, ZNF560, ZNF562, ZNF578, ZNF595, ZNF607, ZNF609, ZNF618, ZNF629,
ZNF664, ZNF667, ZNF678, ZNF688, ZNF689, ZNF695, ZNF696, ZNF7, ZNF706, ZNF707, ZNF709, ZNF713, ZNF736, ZNF746, ZNF829, ZNF836, ZSCAN21, ZSCAN23, ZSCAN5A
